Organism: Homo sapiens
Source: Harmonizome dataset GeneRIF Biological Term Annotations
Set type: biological term
Association: gene-biological term associations from literature-supported statements describing functions of genes
Measurement: association by literature curation

Genes (61):
BCAR1 SULT1A1 CYP1B1 MGMT CHRNA9 FOXO3 CYP2S1 GRN GSTT1 PTGER2 SHH IGF1R ADH1C FSHR PTGS2 CYP2E1 MAPK1 PEBP1 CHRNA7 BRCA1 SFRP1 ERCC1 APC TP73 NFKB1
MUC1 NAT2 EGFR REV1 AHR RXRA CCND1 TYMP ATR MAP2K1 HGF CDKN2A NOS2 TK1 KDM3A HRAS SLBP STAT3 HFE GNMT DCK NOTCH1 SMAD3 EPHX1 DLX4
MTHFR IL6 BRAF ALKBH2 CEACAM5 TGFB1 TERT CLDN7 SERPINE1 NIBAN1 TP53

Gene list: carcinogenic
